# PSIP1

Organism: Homo sapiens
Source: miEAA, NPInter mature

microRNAs (103):
hsa-miR-1-3p hsa-miR-10b-3p hsa-miR-1244 hsa-miR-126-3p hsa-miR-1266-5p hsa-miR-130a-3p hsa-miR-1323 hsa-miR-135a-5p hsa-miR-135b-3p hsa-miR-138-1-3p hsa-miR-144-3p hsa-miR-145-3p hsa-miR-154-3p hsa-miR-16-1-3p hsa-miR-182-3p hsa-miR-183-3p hsa-miR-186-3p hsa-miR-193b-3p hsa-miR-206 hsa-miR-211-3p hsa-miR-2117 hsa-miR-23a-3p hsa-miR-23b-3p hsa-miR-25-3p hsa-miR-26b-3p
hsa-miR-296-3p hsa-miR-300 hsa-miR-302a-3p hsa-miR-302c-3p hsa-miR-3065-3p hsa-miR-30a-3p hsa-miR-30b-3p hsa-miR-30c-1-3p hsa-miR-30d-3p hsa-miR-30e-3p hsa-miR-3123 hsa-miR-3133 hsa-miR-3143 hsa-miR-3154 hsa-miR-323a-3p hsa-miR-328-3p hsa-miR-335-3p hsa-miR-340-3p hsa-miR-363-5p hsa-miR-367-3p hsa-miR-369-3p hsa-miR-373-3p hsa-miR-374b-3p hsa-miR-375-3p hsa-miR-376a-5p
hsa-miR-379-3p hsa-miR-380-3p hsa-miR-381-3p hsa-miR-410-3p hsa-miR-411-3p hsa-miR-4263 hsa-miR-4273 hsa-miR-4274 hsa-miR-4275 hsa-miR-4320 hsa-miR-4328 hsa-miR-466 hsa-miR-495-3p hsa-miR-497-3p hsa-miR-514b-3p hsa-miR-518d-3p hsa-miR-518e-3p hsa-miR-518f-3p hsa-miR-5195-3p hsa-miR-519a-3p hsa-miR-519b-3p hsa-miR-519c-3p hsa-miR-519e-3p hsa-miR-520c-3p hsa-miR-520d-3p
hsa-miR-522-3p hsa-miR-523-3p hsa-miR-524-3p hsa-miR-526a-5p hsa-miR-548a-3p hsa-miR-548c-3p hsa-miR-548e-3p hsa-miR-548f-3p hsa-miR-548g-3p hsa-miR-548o-3p hsa-miR-548x-3p hsa-miR-562 hsa-miR-568 hsa-miR-570-3p hsa-miR-576-3p hsa-miR-582-3p hsa-miR-583 hsa-miR-606 hsa-miR-607 hsa-miR-613 hsa-miR-616-3p hsa-miR-657 hsa-miR-7-1-3p hsa-miR-7-2-3p hsa-miR-708-3p
hsa-miR-92a-1-5p hsa-miR-92b-3p hsa-miR-934
